Disease: uveitis
Species: Xenopus laevis
Database: Alliance of Genome Resources disease annotations
Description: An uveal disease is characterized by inflammation of any of the layers of the uvea of the eye, which includes the iris, ciliary body, and choroid.
Identifier: DOID:13141
Synonyms: uveitides
Parent terms: is a uveal disease
Child terms with annotated genes: autoimmune uveitis (2); panuveitis (91); Vogt-Koyanagi-Harada disease (6); intermediate uveitis (6)
Evidence codes: IEA electronic annotation

Associated genes (26):
- ace.L (angiotensin I converting enzyme L homeolog): marker via orthology, IEA based on ACE (Hsa)
- crp.2.L (C-reactive protein, pentraxin-related, gene 2 L homeolog): marker via orthology, IEA based on CRP (Hsa)
- crp.2.S (C-reactive protein, pentraxin-related, gene 2 S homeolog): marker via orthology, IEA based on CRP (Hsa)
- crp.4.L (C-reactive protein, pentraxin-related, gene 4 L homeolog): marker via orthology, IEA based on CRP (Hsa)
- crp.L (C-reactive protein, pentraxin-related L homeolog): marker via orthology, IEA based on CRP (Hsa)
- fas.S (Fas cell surface death receptor S homeolog): marker via orthology, IEA based on FAS (Hsa)
- gc.S (group-specific component (vitamin D binding protein) S homeolog): implicated via orthology, IEA based on GC (Hsa)
- hspa1l.S (heat shock protein family A (Hsp70) member 1 like S homeolog): implicated via orthology, IEA based on HSPA1L (Hsa)
- ifng.L (interferon gamma L homeolog): marker via orthology, IEA based on IFNG (Hsa)
- ifng.S (interferon gamma S homeolog): marker via orthology, IEA based on IFNG (Hsa)
- il10.L (interleukin 10 L homeolog): marker via orthology, IEA based on IL10 (Hsa)
- il10.S (interleukin 10 S homeolog): marker via orthology, IEA based on IL10 (Hsa)
- il1b.L (interleukin 1 beta L homeolog): implicated via orthology, IEA based on IL1B (Hsa)
- il1b.S (interleukin 1 beta S homeolog): implicated via orthology, IEA based on IL1B (Hsa)
- il6.L (interleukin 6 L homeolog): implicated via orthology, IEA based on IL6 (Hsa)
- il6.S (interleukin 6 S homeolog): implicated via orthology, IEA based on IL6 (Hsa)
- il6r.L (interleukin 6 receptor L homeolog): marker via orthology, IEA based on IL6R (Hsa)
- il6r.S (interleukin 6 receptor S homeolog): marker via orthology, IEA based on IL6R (Hsa)
- mhc1-uaa.L (major histocompatibility complex, class I, UA alpha chain L homeolog): implicated via orthology, IEA based on HLA-A (Hsa)
- serpinf1.L (serpin peptidase inhibitor, clade F (alpha-2 antiplasmin, pigment epithelium derived factor), member 1 L homeolog): marker via orthology, IEA based on SERPINF1 (Hsa)
- tgfb1.L (transforming growth factor beta 1 L homeolog): implicated via orthology, IEA based on TGFB1 (Hsa)
- tgfb1.S (transforming growth factor beta 1 S homeolog): implicated via orthology, IEA based on TGFB1 (Hsa)
- tnf.L (tumor necrosis factor L homeolog): marker via orthology, IEA based on TNF (Hsa)
- tnf.S (tumor necrosis factor S homeolog): marker via orthology, IEA based on TNF (Hsa)
- tnfrsf1a.L (TNF receptor superfamily member 1A L homeolog): marker via orthology, IEA based on TNFRSF1A (Hsa)
- tnfrsf1a.S (TNF receptor superfamily member 1A S homeolog): marker via orthology, IEA based on TNFRSF1A (Hsa)

Further genes annotated to more specific terms (72):
- proz.L (protein Z, vitamin K-dependent plasma glycoprotein L homeolog)
- stat3.L (signal transducer and activator of transcription 3 gene 1 L homeolog)
- tlr2.S (toll like receptor 2 S homeolog)
- cyp1a1.L (cytochrome P450 family 1 subfamily A member 1 L homeolog)
- vegfa.L (vascular endothelial growth factor A L homeolog)
- hmox1.S (heme oxygenase 1 S homeolog)
- serpine1.S (serpin peptidase inhibitor, clade E (nexin, plasminogen activator inhibitor type 1), member 1 S homeolog)
- itga2.L (integrin subunit alpha 2 L homeolog)
- cat.3.S (catalase, gene 3 S homeolog)
- sod1.L (superoxide dismutase 1 L homeolog)
- mmp9.2.S (matrix metallopeptidase 9 gene 2 S homeolog)
- cxcl8a.S (C-X-C motif chemokine ligand 8a gene 1 S homeolog)
- cyp1a1.S (cytochrome P450 family 1 subfamily A member 1 S homeolog)
- mmp9.2.L (matrix metallopeptidase 9 gene 2 L homeolog)
- stat4.L (signal transducer and activator of transcription 4 L homeolog)
- vdr.S (vitamin D receptor S homeolog)
- cpb2.L (carboxypeptidase B2 L homeolog)
- fut2.S (fucosyltransferase 2 (H blood group) S homeolog)
- dhcr7.L (7-dehydrocholesterol reductase L homeolog)
- sod1.S (superoxide dismutase 1 S homeolog)
- cfh.L (complement factor H L homeolog)
- il18.S (interleukin 18 gene 1 S homeolog)
- vwf.L (von Willebrand factor L homeolog)
- edn1.L (endothelin 1 L homeolog)
- mmp9.S (matrix metallopeptidase 9 gene 1 S homeolog)
- il21r.S (interleukin 21 receptor S homeolog)
- cd40lg.S (CD40 ligand (TNF superfamily, member 5, hyper-IgM syndrome) S homeolog)
- ctla4.L (cytotoxic T-lymphocyte associated protein 4 L homeolog)
- cd40lg.L (CD40 ligand (TNF superfamily, member 5, hyper-IgM syndrome) L homeolog)
- cfb.S (complement factor B S homeolog)
- nos3.L (nitric oxide synthase 3 L homeolog)
- hmox1.L (heme oxygenase 1 L homeolog)
- tlr2.L (toll like receptor 2 L homeolog)
- il21r.L (interleukin 21 receptor L homeolog)
- ikbkg.L (inhibitor of nuclear factor kappa B kinase subunit gamma L homeolog)
- edn1.S (endothelin 1 S homeolog)
- tlr3.L (toll like receptor 3 L homeolog)
- dhcr7.S (7-dehydrocholesterol reductase S homeolog)
- itgb2.L (integrin subunit beta 2 L homeolog)
- col2a1.S (collagen, type II, alpha 1 S homeolog)
- ctla4.S (cytotoxic T-lymphocyte associated protein 4 S homeolog)
- cfb.L (complement factor B L homeolog)
- fut2.L (fucosyltransferase 2 (H blood group) L homeolog)
- cpb2.S (carboxypeptidase B2 S homeolog)
- adipoq.S (adiponectin, C1Q and collagen domain containing S homeolog)
- ptpn22.L (protein tyrosine phosphatase non-receptor type 22 L homeolog)
- c3.S (complement C3 S homeolog)
- mmp2.S (matrix metallopeptidase 2 S homeolog)
- il18.L (interleukin 18 gene 1 L homeolog)
- ccr2.S (chemokine (C-C motif) receptor 2 S homeolog)
- c2.L (complement C2 L homeolog)
- cat.2.L (catalase, gene 2 L homeolog)
- serpine1.L (serpin peptidase inhibitor, clade E (nexin, plasminogen activator inhibitor type 1), member 1 L homeolog)
- vim.L (vimentin L homeolog)
- vegfa.S (vascular endothelial growth factor A S homeolog)
- vim.S (vimentin S homeolog)
- cfh.S (complement factor H S homeolog)
- c3.L (complement C3 L homeolog)
- cat.2.S (catalase, gene 2 S homeolog)
- vdr.L (vitamin D receptor L homeolog)
- col2a1.L (collagen, type II, alpha 1 L homeolog)
- vim.2.L (vimentin, gene 2 L homeolog)
- cat.L (catalase, gene 1 L homeolog)
- irf8.S (interferon regulatory factor 8 S homeolog)
- mbl2.L (mannose binding lectin 2 L homeolog)
- adipoq.L (adiponectin, C1Q and collagen domain containing L homeolog)
- cat.3.L (catalase, gene 3 L homeolog)
- f5.L (coagulation factor V (proaccelerin, labile factor) L homeolog)
- ccr2.L (chemokine (C-C motif) receptor 2 L homeolog)
- irf8.L (interferon regulatory factor 8 L homeolog)
- slc11a1.L (solute carrier family 11 member 1 L homeolog)
- cxcl8a.L (C-X-C motif chemokine ligand 8a gene 1 L homeolog)
